Organism: Schizosaccharomyces pombe
Source: PomBase single-locus phenotype annotations

Genes whose perturbation gives this phenotype (6):
- cdc13 (G2/M B-type cyclin Cdc13): cdc13+ (wild_type, Overexpression, microscopy) PMID:26527280
- cut2 (securin cut2): cut2+ (wild_type, Overexpression, microscopy) PMID:26527280
- cut9 (anaphase-promoting complex TPR lobe subcomplex subunit Cut9/Apc6): cut9-665 (amino_acid_mutation, Not assayed or wild type, microscopy) PMID:26527280
- slp1 (ubiquitin ligase Slp1): slp1+ (wild_type, Knockdown, microscopy) PMID:26527280
- ubc11 (ubiquitin-conjugating enzyme E2-C Ubc11): ubc11delta (deletion, microscopy) PMID:12724408; ubcP4-140 (unknown, Not assayed or wild type, Western blot assay) PMID:12724408
- ubc4 (ubiquitin-conjugating enzyme Ubc4): ubc4-delta1-87 (partial_amino_acid_deletion, Not assayed or wild type, Western blot assay) PMID:12724408; ubc4-P61S (amino_acid_mutation, Not assayed or wild type, Western blot assay) PMID:12724408

Phenotype: decreased protein degradation during mitosis
A cellular process phenotype observed in the vegetative growth phase of the life cycle in which the occurrence of protein degradation is decreased during mitosis.
Identifier: FYPO:0004198
Synonyms: decreased protein breakdown during mitosis; decreased protein catabolic process during mitosis; decreased protein catabolism during mitosis; decreased protein degradation during mitosis during vegetative growth; decreased protein degradation during mitotic nuclear division; reduced protein degradation during mitosis
Parent terms: is a decreased protein degradation during vegetative growth
